15940270-Table3
Homo sapiens, Harmonizome dataset GeneSigDB Published Gene Signatures

Study: PMID:15940270
Link: http://genesigdb.org/genesigdb/signaturedetail.jsp?signatureId=15940270-Table3
Set type: PubMedID
Association: gene-PubMedID associations by PubMedID of publication reporting gene signature
Measurement: association by data aggregation

Genes (19):
- SERPINA3 (serpin family A member 3)
- KRT8 (keratin 8)
- LRRC17 (leucine rich repeat containing 17)
- PSG11 (pregnancy specific beta-1-glycoprotein 11)
- LAMB1 (laminin subunit beta 1)
- HSD17B4 (hydroxysteroid 17-beta dehydrogenase 4)
- NDUFS8 (NADH:ubiquinone oxidoreductase core subunit S8)
- AR (androgen receptor)
- KRT19 (keratin 19)
- GSTP1 (glutathione S-transferase pi 1)
- FLNA (filamin A)
- ATM (ATM serine/threonine kinase)
- CCNE1 (cyclin E1)
- KRT18 (keratin 18)
- COL11A1 (collagen type XI alpha 1 chain)
- POLD2 (DNA polymerase delta 2, accessory subunit)
- HOXB7 (homeobox B7)
- LDHB (lactate dehydrogenase B)
- CSE1L (chromosome segregation 1 like)
